Organism: Homo sapiens
Source: Harmonizome dataset Pathway Commons Protein-Protein Interactions
Set type: interacting protein
Association: protein-protein associations from low-throughput or high-throughput protein-protein interaction data
Measurement: association by data aggregation

Genes (46):
- AMOTL1 (angiomotin like 1)
- AMOTL2 (angiomotin like 2)
- ARID1A (AT-rich interaction domain 1A)
- ARID1B (AT-rich interaction domain 1B)
- CDC73 (cell division cycle 73)
- CTNNB1 (catenin beta 1)
- DPF2 (double PHD fingers 2)
- H2AB1 (H2A.B variant histone 1)
- H2AC14 (H2A clustered histone 14)
- H2AC19 (H2A clustered histone 19)
- H2AC20 (H2A clustered histone 20)
- H2AC4 (H2A clustered histone 4)
- H2AC6 (H2A clustered histone 6)
- H2AC7 (H2A clustered histone 7)
- H2AX (H2A.X variant histone)
- H2AZ1 (H2A.Z variant histone 1)
- H2BC1 (H2B clustered histone 1)
- H2BC11 (H2B clustered histone 11)
- H2BC12 (H2B clustered histone 12)
- H2BC12L (H2B clustered histone 12 like)
- H2BC13 (H2B clustered histone 13)
- H2BC14 (H2B clustered histone 14)
- H2BC15 (H2B clustered histone 15)
- H2BC17 (H2B clustered histone 17)
- H2BC21 (H2B clustered histone 21)
- H2BC26 (H2B clustered histone 26)
- H2BC3 (H2B clustered histone 3)
- H2BC5 (H2B clustered histone 5)
- H2BC7 (H2B clustered histone 7)
- H2BC9 (H2B clustered histone 9)
- H3-3A (H3.3 histone A)
- H3-4 (H3.4 histone, cluster member)
- H3C15 (H3 clustered histone 15)
- H3C2 (H3 clustered histone 2)
- H4C6 (H4 clustered histone 6)
- MPDZ (multiple PDZ domain crumbs cell polarity complex component)
- PALS1 (protein associated with LIN7 1, MAGUK p55 family member)
- PATJ (PATJ crumbs cell polarity complex component)
- RASSF8 (Ras association domain family member 8)
- SMARCD1 (SWI/SNF related BAF chromatin remodeling complex subunit D1)
- TEAD1 (TEA domain transcription factor 1)
- TEAD3 (TEA domain transcription factor 3)
- TP53BP2 (tumor protein p53 binding protein 2)
- YAP1 (Yes1 associated transcriptional regulator)
- YWHAG (tyrosine 3-monooxygenase/tryptophan 5-monooxygenase activation protein gamma)
- YWHAH (tyrosine 3-monooxygenase/tryptophan 5-monooxygenase activation protein eta)

Set: BCL9L
B-cell CLL/lymphoma 9-like.  (NCBI Entrez Gene Database, 283149)
Link: http://www.ncbi.nlm.nih.gov/gene/283149
